Organism: Xenopus tropicalis
Source: Alliance of Genome Resources disease annotations
Evidence codes: IEA electronic annotation

Associated genes (1):
- wdr11 (WD repeat domain 11): implicated via orthology, IEA based on WDR11 (Hsa)

Disease: hypogonadotropic hypogonadism 14 with or without anosmia
A hypogonadotropic hypogonadism that has material basis in heterozygous mutation in the WDR11 gene on chromosome 10q26.
Identifier: DOID:0090087
Synonyms: HH14
Parent terms: is a autosomal dominant disease; is a hypogonadotropic hypogonadism; is a Olfaction Disorders
